# KCNQ5

Organism: Homo sapiens
Source: Harmonizome dataset Pathway Commons Protein-Protein Interactions
Set type: interacting protein
Association: protein-protein associations from low-throughput or high-throughput protein-protein interaction data
Measurement: association by data aggregation

potassium channel, voltage gated KQT-like subfamily Q, member 5. This gene is a member of the KCNQ potassium channel gene family that is differentially expressed in subregions of the brain and in skeletal muscle. The protein encoded by this gene yields currents that activate slowly with depolarization and can form heteromeric channels with the protein encoded by the KCNQ3 gene. Currents expressed from this protein have voltage dependences and inhibitor sensitivities in common with M-currents. They are also inhibited by M1 muscarinic receptor activation. Multiple transcript variants encoding different isoforms have been found for this gene. [provided by RefSeq, May 2009] (NCBI Entrez Gene Database, 56479)

Genes (5):
- CALM1 (calmodulin 1)
- DISC1 (DISC1 scaffold protein)
- HNF4A (hepatocyte nuclear factor 4 alpha)
- KCNQ3 (potassium voltage-gated channel subfamily Q member 3)
- SRC (SRC proto-oncogene, non-receptor tyrosine kinase)

Link: http://www.ncbi.nlm.nih.gov/gene/56479
